# ARID5B human tf ARCHS4 coexpression

Organism: Homo sapiens
Source: Enrichr library ARCHS4 TFs Coexp
Set type: genes whose expression correlates most with the named gene across public RNA-seq samples
Resource: http://amp.pharm.mssm.edu/archs4

Genes (299):
BNC2, B4GALT1, DDR2, USP53, CALHM5, SLC38A2, SRGAP2C, RP11-611O2.3, FBLN5, INSL6, NABP1, BROX, LONP2, FNIP1, SLC30A7, BACE1, ARHGAP1, ARSJ, LGALS1, NUDT19, CRISPLD2, ATL3, RP11-49C9.2, ANKRD40, SCUBE3,
RPS14P4, TOX4, SLC25A48, ITGB8, NQO1, ADAMTS6, CAMK2D, TNRC6B, ZNF415P1, STARD13, XRRA1, GLG1, ZNF688, EPS8, PLEKHH2, PSG5, REEP3, SCYL3, PTPRQ, BRAFP1, RWDD2B, FRMD6, GRAMD2B, MYO15A, TSPYL1,
RP11-739N20.3, SELENOM, SLC35F1, MIER1, FGF5, ENAH, SEC31A, GXYLT2, SLIRP-OT1, FHL2, SEPTIN11, ZNF451, AOPEP, STRN3, THAP5, LCLAT1, RND3, CNOT9, CNN3, RBMS3, BDKRB1, CAV1, TOR1AIP2, LIMCH1, INPP4B,
PHACTR1, LUM, TMEM263, CDC42BPA, MARCKS, DAB2, TANK, TBX5, SRPRB, FAP, DST, TNFRSF11B, LSM12, DNAJC3, EIF5A2, HOXC11, TGFBR1, RP11-61L23.2, UBE2B, CRIM1, RO60, RPS5P2, AC144530.1, DTWD1, CCBE1,
SSR1, OR52H1, RP11-458D21.5, CDH6, ATXN1, RP11-748H22.1, BLOC1S3, SLC66A1LP, APOOL, RP11-9J18.1, LLNLR-285B5.1, C6orf62, ALDH1L2, NEDD9, CEMIP, TWSG1, SEC24D, SNX7, HTR2B, FAS, C1GALT1C1, RP11-203I2.2, ZBTB20, RECK, ERO1A,
ARF6, TTC39C, EVI5, TBL1XR1, FGF7, TXLNA, AP5S1, PMP22, NT5DC3, CAPZA1, ADAMTS5, LPP, MMP21, ATF6, CCDC80, HBP1, SRGAP1, CTTN, ATP5PBP1, TMEM117, ANKRD19P, DUSP10, MIDEAS, LRP12, AEBP2,
MYLK, DPYSL2, DLC1, PARVA, LAMP2, CHRM2, ZNF343, RP11-15E18.5, JKAMP, OTUD7B, FAM114A1, STAT2, ANXA5, CALD1, SEC22B, FICD, SRGAP2B, SGPL1, RPSAP23, SRSF6, RCAN1, MAGOH3P, PHACTR2, PNPO, RP11-529A4.4,
DKK1, ZNF252P, TSC22D2, TBCEL, SEMA5A, PPP1CB, PDGFRA, NF2, CFL2, SAR1B, RAP2B, GLIS3, FAM171B, OSR2, RNF217, SPATA17, ZMAT3, HERC4, PKD2, DOCK5, DDAH1, CALU, CCN3, ITGBL1, DNAJC16,
LLPH, ARSG, RAB30, LARP4B, ADAMTS1, DSEL, ZNF347, PGBD4, FKBP9, PRXL2C, SNAI2, AL365202.1, GPX8, SAR1A, UGCG, TRIP11, CHP1, ALPK2, GLIPR1, THBS1, COPB1, C1orf198, PBOV1, PDGFC, RAB33B,
CDH11, MYL12B, RIN2, TVP23B, FOXL2NB, LRRC69, AC027612.6, GPATCH2, CDKL1, NNMT, AXL, PALLD, TMBIM4, CSNK1A1, EIF4EP1, EDA2R, BCL10, BDNF, DNAJB4, SLC39A9, ZNF568, RP11-453N18.1, DSTN, KDELR3, MORF4L1,
PGM3, OPN1SW, ANXA2, SLC16A4, NHSL1, RP11-613C6.4, EEF1AKMT3, CARMIL1, RAD52, SNTB2, PDE7B, RP11-460G11.2, STT3A, RP11-665C16.1, TMEM39A, SRPX2, SENP5, CARM1LP, ATP6V1G1P7, CACUL1, EGR1, STPG1, PTEN, ZFX, IL6ST,
PCDHB1, ZNF37A, GLT8D2, SLC30A4, DYNLT3, SGCB, PRICKLE2, REV3L, IAH1, PPIC, GAPDHP72, LIMA1, SLX4IP, DCN, WNT5A, RP11-113D6.10, ALG11, PTPN14, TBX15, CD44, PRKCA, DYNC2H1, LMCD1, MAPK1IP1L
